lens placode formation involved in camera-type eye formation (GO:0046619)
Homo sapiens, miEAA, GO Annotations indirect mature

microRNAs (33):
- hsa-miR-1277-5p
- hsa-miR-148b-3p
- hsa-miR-181a-5p
- hsa-miR-190a-3p
- hsa-miR-198
- hsa-miR-223-5p
- hsa-miR-2681-5p
- hsa-miR-297
- hsa-miR-335-5p
- hsa-miR-377-3p
- hsa-miR-3924
- hsa-miR-3973
- hsa-miR-4432
- hsa-miR-4501
- hsa-miR-466
- hsa-miR-4666a-5p
- hsa-miR-4787-3p
- hsa-miR-489-3p
- hsa-miR-5011-5p
- hsa-miR-520g-3p
- hsa-miR-520h
- hsa-miR-548u
- hsa-miR-5589-3p
- hsa-miR-567
- hsa-miR-574-5p
- hsa-miR-6507-3p
- hsa-miR-670-5p
- hsa-miR-675-3p
- hsa-miR-6867-5p
- hsa-miR-7161-5p
- hsa-miR-8070
- hsa-miR-877-5p
- hsa-miR-888-5p
